Organism: Candida tropicalis MYA-3404
Source: Gene Ontology annotations
Aspect: molecular function
Evidence codes: IEA electronic annotation

Genes annotated directly (1):
- CTRG_03915 (GFA family protein): enables, IEA

Further genes annotated to more specific terms (3):
CYC3, CYT2, GLO1

GO term: carbon-sulfur lyase activity
Catalysis of the elimination of hydrogen sulfide or substituted H2S.
Identifier: GO:0016846
Synonyms: carbon-sulphur lyase activity
Parent terms: is a lyase activity
Child terms with annotated genes: holocytochrome-c synthase activity (2); lactoylglutathione lyase activity (1)
